Gene set: beta-Lapachone CTD 00000762
Species: Homo sapiens
Database: Enrichr library DSigDB
Set type: genes related to a drug: targets, kinase assay hits, perturbation signatures and literature links
Resource: http://tanlab.ucdenver.edu/DSigDB/DSigDBv1.0/

Genes (29):
ATG7, ATXN2, BECN1, BLM, CYP1A2, CYP2C19, CYP2C9, CYP2D6, CYP3A4, EHMT2, GAPDH, GSTP1, HSP90AA1, MAP1LC3B, MAPT, MBNL1, NFKB1, NQO1, POLH, POLI, PTGER2, RGS4, SMAD3, TDP1, THPO,
TNF, TP53, USP1, VDR
